Ritscher-Schinzel syndrome 1
Homo sapiens, Alliance of Genome Resources disease annotations

A Ritscher-Schinzel syndrome that has material basis in homozygous mutation in the KIAA0196 gene on chromosome 8q24.

Identifier: DOID:0060571
Synonyms: RTSC1
Parent terms: is a autosomal recessive disease; is a Ritscher-Schinzel syndrome
Evidence codes: IAGP association of genotype and phenotype

Associated genes (1):
- WASHC5 (WASH complex subunit 5): implicated, IAGP
